Organism: Mus musculus
Source: Mouse Genome Informatics, Mammalian Phenotype annotations of single-gene genotypes

Genes whose perturbation gives this phenotype (1):
- Cpe (carboxypeptidase E): Cpe<fat>/Cpe<fat> PMID:2250094

Further genes annotated to more specific terms (165):
Cnr1 Duox2 Agpat1 Il1r1 Mc3r Prlhr Irs1 Gsk3a Slurp1 Mstn Prep Bcat2 Sertad2 Ccl2 Sis Klf3 Cebpb Cep19 hlb583 Lep hlb124 Col1a1 Tlr4 Arsb Brs3
Drd3 Cd36 shsn Slc30a7 Arrdc3 Irx3 Adipoq Bsx Agpat2 Scd1 Prkar2b Lrrn3 Ddi2 Gnas Alkal2 Clps Oprm1 Hlb197 Camk2b Snord116 Col2a1 Ncor2 Camkk2 Idua Mark2
Esrra Lepr Foxo1 Gpr12 Hlb131 Hlb199 hlb541 Tsn C1qtnf9 Creb3 Arl6 Pde3b Retsat Hlb80 Hmga2 hlb575 Nhlh2 Kdm3a Sat1 Sdc3 Rbl1 Hlb163 hlb52 Slurp2 Gpr50
Gm26330 Adipor1 a Kat6b Pgap4 Hlb93 Mogat2 Ddr2 Enho Eif2b5 Il18 Ghr Adcy3 Arid5b Ksr2 Arv1 Gpr21 Pck1 Adipor2 Pnrc2 Gpam Cltrn Pnlip Mmp14 Dgat1
Gpr39 Gpr37 Fto Hlb81 Dfb Htr2c Ar Mrap2 Npy1r Chd7 Hlb147 Hlb125 hlb579 Ncor1 Rdh1 Akt1 Mc4r Akap9 Hlb181 Angptl8 Alkbh7 Rgn Zeb1 Dnajc3 Hlb44
Dok1 Nsun2 Pfas Asnsd1 Pknox1 Pcna Zfp217 Lmna Sox9 Mchr1 Umod Ptpn1 Pip4k2b Crebbp Plin1 Dgki Pyy Hlb228 Grm8 Cnot3 Hlb230 Adrb3 Wdr11 Ppargc1a Mapk8
Mc2r Hlb132 Maf1 Adra1b Lypd3 Lgals12 Tnf Tsc22d3 Ldlr sbse hlb349A Arhgef11 Gpm6a Terf2ip Clock

Phenotype: abnormal percent body fat/body weight
more or less fat, relative to controls, expressed as a percentage of total body weight
Identifier: MP:0005457
Synonyms: abnormal fat/body weight ratio; abnormal percent body fat; abnormal percentage body fat
Parent terms: is a abnormal adipose tissue morphology
Child terms with annotated genes: increased percent body fat/body weight (80); decreased percent body fat/body weight (86)
